Organism: Drosophila melanogaster
Source: Gene Ontology annotations
Aspect: biological process
Evidence codes: IMP mutant phenotype

Genes annotated directly (2):
- lz (lozenge): involved in, IMP PMID:15269788
- PPO1 (Prophenoloxidase 1): involved in, IMP PMID:15269788

GO term: scab formation
Formation of hardened covering (a scab) at a wound site. The scab has multiple functions including limiting blood loss, providing structural stability to the wound and guarding against infection.
Identifier: GO:0035314
Parent terms: is a multicellular organismal process; part of wound healing
